Organism: Homo sapiens
Source: Harmonizome dataset DGIdb Drug Targets 2026
Set type: drug
Association: protein-drug associations by data aggregation and curation
Measurement: association by data aggregation

Genes (7):
HASPIN, PIM2, PIM3, PIM1, JAK2, FLT3, YES1

Gene set: SGI-1776
Link: https://dgidb.org/results?searchType=drug&searchTerms=SGI-1776
